Natural killer cell, Endometrium, Endometrial Cancer
Homo sapiens, CellMarker 2.0

Cell Ontology: CL:0000623
Papers: Single-cell transcriptomic analysis of endometriosis provides insights into fibroblast fates and immune cell heterogeneity. Cell & bioscience 2021 (PMID 34233737)
Tissue: Endometrium
Condition: Endometrial Cancer

Marker genes (2):
- TRDC (T cell receptor delta constant): experiment (PMID 34233737)
- KLRC1 (killer cell lectin like receptor C1): experiment (PMID 34233737)
